Phosphonate and phosphinate metabolism
Mus musculus, miEAA, KEGG mature

microRNAs (12):
- mmu-miR-30e-5p
- mmu-miR-9-5p
- mmu-miR-330-5p
- mmu-miR-324-3p
- mmu-miR-541-5p
- mmu-miR-24-3p
- mmu-miR-136-5p
- mmu-miR-712-5p
- mmu-miR-326-3p
- mmu-miR-697
- mmu-miR-340-5p
- mmu-miR-1942
